Organism: Homo sapiens
Source: Harmonizome dataset Rummagene Transcription Factor Associations 2026
Set type: transcription factor
Association: gene-transcription factor associations from automated text-mining of biomedical literature
Measurement: association by text-mining

Genes (37):
AKAP6 ANGPT1 APELA ARHGAP25 C1QB CA5A CCDC59 CDC42EP3 CHRFAM7A CNTN6 DCHS2 FAR2 GRIN3B HEBP1 IL2RG LRRC8B LYN MB MBOAT2 MFNG MILR1 MKNK1 MTERF2 MZB1 NXPH2
PDE4D PNPLA1 PPP1R27 PTAFR PTPN7 RASSF2 SCIN SHOC1 SLC16A7 STARD5 TMEM26 WSCD1

Set: PMC12754469-ab-25-0159-Supplementary-1.pdf-37-TBX18_TBX18
Study: PMC12754469
